Organism: Homo sapiens
Source: Harmonizome dataset HMDB Metabolites of Enzymes
Set type: metabolite
Association: protein-metabolite associations by manual literature curation
Measurement: association by literature curation

Genes (34):
- APOA1 (apolipoprotein A1)
- APOA4 (apolipoprotein A4)
- APOA5 (apolipoprotein A5)
- APOB (apolipoprotein B)
- APOC3 (apolipoprotein C3)
- APOE (apolipoprotein E)
- CD36 (CD36 molecule (CD36 blood group))
- CEL (carboxyl ester lipase)
- CES1 (carboxylesterase 1)
- CETP (cholesteryl ester transfer protein)
- CPT1A (carnitine palmitoyltransferase 1A)
- CPT1B (carnitine palmitoyltransferase 1B)
- CPT2 (carnitine palmitoyltransferase 2)
- DGAT1 (diacylglycerol O-acyltransferase 1)
- DGAT2 (diacylglycerol O-acyltransferase 2)
- LIPA (lipase A, lysosomal acid type)
- LIPC (lipase C, hepatic type)
- LIPE (lipase E, hormone sensitive type)
- LIPF (lipase F, gastric type)
- LIPG (lipase G, endothelial type)
- LPL (lipoprotein lipase)
- MGLL (monoglyceride lipase)
- MOGAT1 (monoacylglycerol O-acyltransferase 1)
- MOGAT2 (monoacylglycerol O-acyltransferase 2)
- MOGAT3 (monoacylglycerol O-acyltransferase 3)
- MTTP (microsomal triglyceride transfer protein)
- P4HB (prolyl 4-hydroxylase subunit beta)
- PLB1 (phospholipase B1)
- PNLIP (pancreatic lipase)
- PNLIPRP1 (pancreatic lipase related protein 1)
- PNLIPRP2 (pancreatic lipase related protein 2 (gene/pseudogene))
- PNPLA3 (patatin like domain 3, 1-acylglycerol-3-phosphate O-acyltransferase)
- PNPLA4 (patatin like domain 4, phospholipase and triacylglycerol lipase)
- SLC27A1 (solute carrier family 27 member 1)

Set: TG(24:1(15Z)/16:0/20:2n6)
Link: http://www.hmdb.ca/metabolites/HMDB51952
